Transcription factor: DNMT1 (DNA methyltransferase 1)
Species: Homo sapiens
Database: TransmiR v3, literature

Repressed microRNAs (20):
- hsa-mir-200a: feedback loop; PMID 25595591
- hsa-mir-200b: feedback loop; PMID 25595591
- hsa-mir-218: PMID 25943352
- hsa-mir-184: PMID 27470638
- hsa-mir-30c: PMID 28222434
- hsa-mir-1929: HEK-293T, ChIP, Luciferase reporter assay; PMID 34057794
- hsa-mir-429: feedback loop; PMID 25595591
- hsa-mir-497: Nthy-ori 3-1, ChIP; PMID 35066776
- hsa-mir-148a: feedback loop; PMID 22935141, 25328136
- hsa-mir-27b: PMID 25333344
- hsa-mir-34a: Pancreatic cancer cells, ChIP; PMID 32659427
- hsa-mir-30a: feedback loop; PMID 28222434
- hsa-mir-503: UACC 812;MDA-MB-231, ChIP; PMID 33446634
- hsa-mir-216a: BGC-823, ChIP; PMID 30876979
- hsa-mir-145: human umbilical vein endothelial cells, ChIP, Luciferase reporter assay; PMID 30784922
- hsa-mir-142: SUNE-1;CNE-2, ChIP; PMID 30353102, 24332177
- hsa-mir-150: PMID 26258416
- hsa-mir-23b: PMID 28077801
- hsa-mir-296: PMID 26898758
- hsa-mir-374b: HEK-293T, ChIP; PMID 36328133

Regulated microRNAs, direction not stated (1):
- hsa-mir-152: feedback loop; PMID 22935141
